Organism: Homo sapiens
Source: Harmonizome dataset CTD Gene-Disease Associations (part 1 of 2)
Set type: disease
Association: gene-disease associations by manual literature curation
Measurement: association by literature curation

Genes (4670):
ITGA8 C19orf12 CHMP4C ST8 BRIP1 ATP7B BCL9 GPR150 TYMS NR5A1 TP63 SRSF10 GADD45A PLEKHF1 ZEB1 EPCAM KLK10 SOD2 SOD1 MAPK3 MAPK1 MUC16 FASN HOXD1 KRAS
URI1 AQP3 RAD51D RAD51C HDAC6 MECOM EREG SULF1 OVCAS1 CAV1 SKAP1 MET MTOR ARL11 WDR77 BABAM1 SKP2 SLC5A5 XIAP MSLN ANXA3 HOXD11 SELENBP1 SPARC AREG
SPDEF IL6ST CDKN1B BRCA1 BRCA2 CCNE1 MKI67 ATF3 CYP1B1 CXCL8 BIRC5 TNFSF10 CTNNB1 TUBB3 NME2 TERT AKT1 DYRK1B EGFR CDH1 IL11RA PRTFDC1 FOLR1 TIPARP MLH1
ERBB2 PTEN SMARCA4 IL6 TLR4 DESI2 OPCML DLC1 PPP1CC MSH2 POP4 MYC CCND2 DOK1 SLC2A1 RBL2 BNC2 YAP1 STAT3 CASP9 CASP3 BCL2 CDKN1A PARP1 BAX
FAS CASP8 BCL2L1 TP53 VEGFA CDK1 JUN BIRC2 MDM2 TOP2A BID CCNB1 ABCC1 RB1 BIRC3 TNF PTGS2 RELA NFKBIA CCNA2 H2AX FASLG NFKB1 MMP9 DDIT3
CASP7 ABCB1 MAPK8 MGMT GSTP1 CDK2 CCND1 SERPINB2 HRAS TNFRSF10B THBS1 TGFB1 KLF4 CYCS SP1 BAD PCNA IGFBP3 SFN FGF2 EGR1 IL1B VCAM1 ABCC2 EGF
CDKN2A ABCG2 FOS GCLC MAPK14 NQO1 MCL1 CEBPB TFPI RAD51 ICAM1 PLAU IFNG F3 CFLAR DKK1 CCND3 IL2 CASP2 MMP2 CYP3A4 SQSTM1 BAK1 CCN2 SERPINE1
HIF1A CDK4 TNFRSF10A CSF2 GDF15 BTG2 CHEK1 ATM DDIT4 MAPK9 IGF1 NRP1 COL1A2 PRKCD SGK1 GSK3B TFPI2 FN1 HSPA5 E2F1 ASS1 RAF1 CCL2 ID2 CLU
HMOX1 IGFBP5 RRM2 PMAIP1 CD44 CYP1A1 RPS6KB1 NR3C1 GPX3 CITED2 HSPA1B DUSP1 UBE2C EIF4EBP1 IL10 CDC25C MMP1 CDKN1C KPNA2 ISG15 APAF1 PTK2 IL4 KRT18 MT2A
GADD45B PPARG NFE2L2 LMNB1 CD14 KRT8 XRCC5 MMP3 LGALS3 ERBB3 EPHX1 NR1I2 IL1A TGFBR2 CP CAT CASP6 AURKA DNMT3A S100A8 CDC20 TRAF1 NOS2 ANXA2 MPO
CEBPA GJA1 ID3 TAGLN MAD2L1 IFI6 KDR S100P KAT2B BCL2L11 TNC IER3 ZFP36L1 GADD45G CCNB2 FOSL1 XRCC1 MAP2K1 COL1A1 PLOD2 EDNRB ERCC1 PHLDA2 IGFBP4 ABCC5
TH RRM2B HSPA1A SOCS3 GAPDH LDHA RUNX2 ABCC3 SESN2 SAT1 XRCC6 CXCR4 ELF3 STAT1 TFF1 SMAD3 EPO REV3L BBC3 INHBA TAP1 CLDN4 CDKN2C HGF PROCR
TFAP2A SLC7A5 SLC29A1 TGFA SFRP2 CLDN7 TPI1 TXNRD1 TNFRSF1A PRKCA HMGA2 ANGPT1 CYP3A5 ALDH1A1 DNMT1 NFKB2 SRXN1 ANXA1 IL12B FSHB MGST1 RARB PRNP SPP1 AIFM1
NME1 PPP1R15A SRGN HDAC1 SMAD2 CHEK2 BECN1 HMGB2 PLA2G2A G0S2 FOXO1 CD9 ALDOA LHB TP53INP1 PLAT DNMT3B BNIP3 EPOR RGS2 GPX1 TIMP3 DPYD KIT PKP2
CDH2 MAP1LC3B CTSH IGFBP7 DUSP4 MBP PTTG1 ATF4 GRB10 NOS3 JAK2 F2R SLC2A3 PDK1 CD38 LTF GCLM ESR1 SCD SLC16A1 DCN FKBP5 PLD1 ODC1 SRC
TUBB KRT19 PIM1 BMP4 TPM1 TYMP PRC1 XPC POLA1 CDKN2B RHOU TMT1A IRS1 TIMP1 IL1R1 EGR2 SLC3A2 FANCI TCF4 GSTM1 GHR CDC25B HSPB1 CXCL12 CREBBP
TNFSF9 POSTN INSIG1 POR CD36 UGCG TGFB2 CASP1 DUSP2 CDK6 CKB IL18 MAOA PDGFRB S100G AGR2 MAP3K1 CEBPD ACTA2 TSC22D3 ABCC4 HSD11B1 MAP2K3 STC2 FYN
TNFRSF1B ARL6IP5 MT1X AKT2 CAPN2 F2RL1 TNFAIP3 XDH VIM IKBKB TP53I3 NBN SPON1 TMPO ALDOC EIF5A COL6A3 ENO1 PRKCB LGALS1 LAMC1 ATF5 CYP2E1 TRIB3 BCL2A1
SIRT1 RARA IL15 FHL1 REL CXCL1 TPD52L1 EDN1 AURKB NUSAP1 ITGAV WNT5A VCAN CD24 PPIF GCH1 MCM4 PMP22 CSF1 CCNG1 FLT1 BAG3 MAP2K6 SLC7A11 COX6A2
RRAS PTPRG POU5F1 PTX3 ID1 TIMP2 FABP4 CTSL MCM7 NGF DKK3 AKR1C3 CYP1A2 NRIP1 ITGAM SLC2A2 PIR MOK OSBPL10 HSP90AA1 BDNF LMCD1 PRDX2 JUNB CFTR
CXCL10 CDKN3 CXCL5 UNG SNAI2 S100A9 HSF1 G6PD HLA-G CRABP2 DFFA LGALS8 GLI1 NEDD9 PRKDC MYB DRAM1 CCL5 VDR RPS6 MXI1 DHRS2 PTGS1 PTPRK CCL20
WEE1 ADD3 LIF GSN MKNK2 ERBB4 SPSB1 BCL6 SMAD7 CALR CRYAB HBB AR EMP1 MT1A PLA2G4A OGG1 QSOX1 ARHGDIB IFNB1 ADAMTS1 RFC3 NR1H3 MIR21 EIF4E
DDB2 H2BC5 LEP MCM2 THY1 MUC1 PSD3 SLC40A1 APEX1 RAD23B NOTCH1 MMP10 KLHL24 IRS2 PHLDA1 CHUK NEXN SLCO2A1 BIK DNAJB1 MYLK CLDN1 CYB5A ALB NRG1
IGF1R DAPK1 RBP1 SERPINH1 SERPINB5 PHYH RAMP1 KEAP1 SRPX TK1 BUB1 NCF2 MPZL2 SDC2 EZH2 LAMC2 GSTA1 KLK3 USP18 CTSD ABLIM1 KCTD12 BST2 CCN1 FEN1
RASSF1 CDH11 OLFML3 TXNIP IFITM1 AKAP12 TGIF1 FDFT1 FOXO3 ATP1B1 MCM5 IL4R CYLD SLC31A1 MTHFD2 IL6R PROM1 BUB1B FADD COL3A1 MTUS1 ACKR3 IL1RN AOX1 KITLG
MAF PDGFA MT1G RBBP4 SLC22A5 TRIB2 FGF7 JUND FBLN1 SLC16A3 TFF3 NDRG1 SESN1 PRL RECK DIABLO SET ENC1 WARS1 MYH10 VWF SOX4 IFIT1 NR4A1 CYP19A1
NUPR1 FANCG CTTN TCF7L2 ENPP2 HSPB8 PCK1 SREBF1 BHLHE40 SLC1A2 FGF1 HSPD1 TSC2 NDC80 RASGRP1 CA12 TGFBR3 CD4 RUNX3 XBP1 AKR1B1 MMP16 SRI TNFSF11 S100A10
IL12A EXOC4 SLC39A8 DDIT4L E2F3 PKM CENPF HERPUD1 PECAM1 STMN1 MGP CTSB PKIA AHR DUSP10 MAPT GSTM3 ARG2 DNAJB9 SPHK1 ITPR1 NAMPT NHERF1 NFAT5 ID4
HSD17B2 PELO ADM ACAA2 IRAK2 BCL3 CXCL14 C3 EIF2AK3 UGT1A1 CDC25A PLPP3 SLC20A1 DUSP5 HSPE1 IL24 COL6A1 HNRNPA2B1 GSTK1 OPTN NID1 RPA3 TOP2B DBN1 IFNA1
APOB FTH1 TGM2 CDCA8 RPL6 S100A11 XPA CKS2 COL4A1 CHI3L1 PRLR LIG1 TXN RGS20 CCNE2 CASP4 PPM1D PGR CASP12 PDIA3 RGS10 BMI1 FAM107A MMP12 IGF2
BDH1 SORL1 BLM CDCA3 ANPEP SULT1A1 PDCD4 UCHL1 PSAT1 MYD88 NPM1 BMP2 NTN4 DOK4 CSTA MYOF PDLIM7 GFRA1 LY6E JAK1 GAP43 ADIRF DHFR OXTR IRF1
SLC47A1 XAF1 SLC2A5 BUB3 GSR KLF6 IER5 SORT1 TIA1 GSTA4 ETS1 CD40LG HSP90B1 VLDLR KIF20A XRCC3 NREP PLSCR1 MELK GLS PPARD PLK1 CCNG2 KIF23 CXCL2
TNFRSF11A TNFRSF21 FRAT2 HBEGF FAM171A1 COL18A1 SNAI1 BMP7 ADA IGFBP2 PLK2 MMP13 INPP4B SFRP1 EEF1A2 BSCL2 RPA1 CLGN TSPAN8 GLRX TMEM97 HSPH1 RRM1 PLAUR VAV3
P2RX4 H4C3 BCR PELI1 HES1 NCOA1 CREM STAR MT1E SHH EFNA1 EIF2A TNFRSF19 LCN2 CA2 DFFB STX3 HPCAL1 NFE2L1 LTBP1 IL17RB KIF2C ABCC6 ATF2 CDC6
NCOA3 ERCC2 MX1 ITGB1 BORA ACTB HSD11B2 PTCH1 LPAR1 HDAC4 ATP5PO OSMR EFNB2 CDKN2D RBBP8 UGT1A6 B2M BNIP3L PLCB1 SLC1A1 LPL CYBA MAPKAPK2 GEM ACADVL
GPER1 CD69 C1QA CYP2C9 FOXN3 FAM20C KDM4B TOP1 FSCN1 LMNA CREB1 PTPN11 TAT MAP2K4 INHBB ANXA5 GGT1 NASP CAMK2N1 HSPA8 CD55 TPM3 GJB2 RBM24 MFN2
CRIM1 FMN2 EEF2 ITGA2 AXL KRT17 IL11 ABL1 EP300 HSPA2 MAP2K2 GCNT2 H1-2 ALAS2 MXD1 TNNI3 TNFRSF12A EZR TGFBI PPP1R1B GTF2H1 NPTX2 TENT5C DUSP3 ITGB2
HMGB1 MMP14 APOD MAPK10 AK4 ALDH1A3 RGS1 THBD IL17A H2BC21 CDA ELAVL1 IL1R2 GATA3 KRT6A UBL3 MFNG ALDH2 CSF3 CEBPG BCAT1 SOCS1 LIFR MATN2 PDLIM3
NFE2L3 RFC5 ZNF385B BCAR3 EEF1A1 GSTO1 SLC30A1 HADH CTH ENO3 MAP3K8 NFIB ALAD MARCKS HOXA10 GLDC TRIM2 EMP3 AMFR FSTL1 CHAF1A PPIA HLA-C UBD SHC1
APOBEC3B CEACAM1 WFDC2 FHL2 HNRNPH1 RAC2 EIF4G1 BSG ATP1B3 PDLIM1 H2AC6 TP73 ECI1 TTK NFYA CTBP2 ARHGEF2 TCF12 ARL4C TFRC ME1 HSPA4L ITGB3 EGR3 BLVRB
ALCAM PTGES KAZN FAM43A IL27RA TMEM47 H3-4 CD8A MYH7 MIF AGT NDRG2 SLC1A5 CRABP1 FANCC NMT2 STEAP1 ABCA5 MLLT11 SMPDL3A MAPK7 BAMBI GAS1 RGS16 RORA
ABCB11 AP3M2 MT1M SP110 SNCA MYLIP PNRC1 FOXA1 CSRP3 SOX2 RAB31 AKR1B10 NES CAPN1 HMGN3 GPR137B KRT23 HLA-F LPAR3 LBP ASPM LHCGR ATP1A1 LYZ KIF15
TNFAIP8 ZBTB16 SMC2 LDLR NETO2 COCH FXYD3 CENPU FNDC3B ACP3 RBMS1 PDGFB ITGA6 DHRS3 AK2 FHIT SOX17 MITF H1-0 TUBA4A MDK CYP24A1 S100A4 S100A6 MYCN
ACP5 GATA4 CD40 ITGA1 TANK F13A1 LBH ATXN3 ESM1 DLK1 HNF4A BTG3 TRAF2 PLK4 LEPR GLUL PRKCE RGS4 CCNF CD74 NRIP3 NCKAP1 NCK1 WWC1 ADI1
GSTT1 BTG1 STS GAD1 CCR2 GTSE1 TNS1 C5 CTSS HMMR LITAF KCNA5 SPTLC2 MEST NRTN CRP GPX2 SDC4 SPAG5 IER2 ISG20 SRM CLDN3 GABRP SP4
GPHN PLEKHA2 TF TFAP2C LTBR CDK5R1 LIMA1 L1CAM RELB ARNT EPHA2 ITGB5 COL5A2 POLB GRIA2 PTGR1 CFB GRIA1 NTS UCP2 MSMO1 SIAH2 SNX10 PLCE1 RHOQ
PCOLCE TYROBP CEP57 GFI1 SULF2 BAG1 STC1 MTR PNMA2 FADS1 RAD50 HPGD DUSP6 PLTP RSAD2 SMOX NCAPG NTF3 KLF5 DIO2 UCP1 TLR2 UBE2L6 MMD SEMA3C
GBP1 PRDX1 CTPS1 RGL1 KLK6 MME TNFSF14 PLEKHO1 PLEKHA5 COL13A1 ADAM17 AHRR ASAH1 LCK HAS2 HPRT1 ACSL1 CCL3 LRP8 EMP2 GART SKAP2 PAPPA LAMP3 FBLN2
RAD23A ARF1 APOE IDI1 COL5A1 TSC22D1 MVP MECP2 ANGPTL4 ABCG1 HOXA5 ROBO1 NELL2 PTPRN2 GARS1 BIN1 PMEPA1 SP3 EIF4G2 SFXN1 MSX1 GDF10 DDX17 GPSM2 SYNCRIP
TPX2 NR1I3 DLX4 GDNF ALAS1 AQP1 HMGCS2 DLGAP5 DEFA1 RELN SERPINE2 LDHB ITGA3 COL6A2 SLC7A7 GPRC5A TWIST1 ITPR3 CD58 DNAJB2 RBPJ STK17A MLLT3 CIDEB SPRY1
NR5A2 SMAD4 TPM4 PML PAX6 MYBL2 ABCB4 GLIPR1 NOTCH2 GSK3A STK39 HTRA2 APP P4HB KLF10 SETMAR PAQR8 IGSF11 IL15RA ECHS1 ARHGDIA CCAR1 CTNND2 PLXDC2 MBD2
CAMK2A DCT EIF1 MT-CO2 CSF1R PF4 TUBB6 RRAD SCNN1A MT3 ESR2 ALPL PPARGC1A MEIS2 PLD3 MAP3K4 PALS2 SMURF2 LOX SORBS1 STOM CAV2 PIK3R3 COL4A2 CDK5
ALDH3A1 DAB2 TRIB1 CENPA ADIPOQ SELE MICB SYBU CXCL9 RET PPP1R3C IDH2 ECT2 IFIT3 ATP2B1 DCK FZD2 ABCA1 DNAJA1 FABP5 PIK3CA INPP1 ABTB2 MFN1 FILIP1L
DEPDC1B WNT11 DAD1 CD70 VNN1 TNFAIP6 BOK PALLD STAT2 ST7 KANK4 ERP27 ANKH FERMT1 PPM1H STYX WNT4 NEK2 MAFB COL2A1 NFATC4 CDC27 BCAT2 PDLIM5 FUCA1
HSPA9 BGN MEF2C HELLS TSPO IGFBP1 GSTA3 KLF9 ITGA5 SLC27A2 NT5E IRF7 PITPNC1 RFC2 HOXA1 EXT1 MAP7 DST LIMCH1 ERCC5 CKAP4 ARG1 HDAC2 KIF4A CDC14B
LOXL2 SLIT3 MAFF ANG LGALS7 PPP1R2 TENT5A ADAMTS9 ATP6V1A KLF13 SIDT2 ABCA3 CTHRC1 RBM17 STAT5A RAD51AP1 CDCA5 PTPN6 SMC4 IVNS1ABP TUBB2B DEK TSHZ1 DYNC1H1 TNNI2
CXCL16 YPEL5 CPT1A KLF2 RBP4 IGFBP6 CST7 PDE4B ITGB6 JUP HSD17B10 GREB1 TNFRSF11B SLCO4C1 NANOS1 HLA-DRA SLC38A2 CTSK ACAT2 LTA GBP2 POLD4 TRAF3 PLP1 ANKRD10
MACF1 MAPRE1 MYBL1 PLIN2 FKBP11 OGT SLC7A2 CYP17A1 FCGR2B MSH6 UBC NEFM NCOR1 IFI27L2 NFATC1 HDAC9 LGALS3BP CAPG NQO2 P4HA1 CXCL11 SORBS2 PEG10 HSF2 SLC24A3
NUDT4 QKI GABARAPL1 OCLN CYBB RAC1 CYP11A1 DAZL DLG3 UPK3A DGAT2 IFRD1 MYO1B SLC16A6 ACACA CYP2B6 N4BP2L1 SOS1 STIP1 HOPX SLC12A4 FBP1 SMAD6 FBXO32 DES
FZD5 TYRO3 PRDX6 COX17 UBE2H CABLES1 PDIA4 PPARA MERTK GSPT1 OAS1 ARHGAP18 GSTA2 CYP7A1 SIPA1L2 TSPAN12 FAM110B B3GNT5 DNER KIFAP3 PCSK9 CKAP2 TRADD DEPP1 MCM6
MAP2 PFKFB3 PRKCZ GSS NAV2 SLC38A4 ARRDC2 CD151 CRYL1 P4HA2 SLC26A2 SUMO1 TOPBP1 FAM107B UHRF1 PCK2 CALB1 SMAD1 TFDP1 KYNU ACTG2 AKAP9 NKAIN1 EDA2R CAPN9
MMP7 FANCL ARHGAP24 SLC30A10 MTA1 MBD4 DEPDC1 PHLDB2 INSR KRT5 PSRC1 MAL NCOA4 CD52 LSR ETV4 MTHFD1L SYNJ2 GAS7 DTYMK ZNF552 CDT1 RARG CPE ABCD3
CBS CYFIP2 MAP4 EFHD1 ARRB1 TCF3 TJP2 RSRP1 MRPL49 SLC16A4 SNRPA1 AFP CKS1B TMSB10 SERPINF1 ATR GPNMB NR4A3 FOSL2 BCL2L12 NDFIP2 KAT5 FOSB NR4A2 RGCC
LRRFIP1 NABP1 OLFM1 SERTAD1 PPP2R2B BMAL1 PAPSS2 IL23A ZMAT3 TEK SLC25A4 RPRM SETD5 IGF2BP3 LFNG MADD MBNL3 DVL1 SIVA1 PIP5K1B ACO1 SOCS2 SOD3 MFGE8 TRIP13
CBX5 ATAD2 COTL1 PERP CCPG1 STK17B HSDL2 NFIL3 HBP1 MGST2 NEDD4L NR2F2 RUNX1 SLC1A4 GOLGA8A TMEM54 LOXL4 S100A2 NUB1 NCOA2 PHGDH GRN PER2 GJB1 SERPINB9
RIPK2 SERPINA5 TRERF1 IFIH1 UAP1 SEPTIN4 MLPH FRK UPK1A BIRC7 MGAT4A COMT ECH1 GUSB SLPI CNR1 NCF1 TJP1 DSP GREM1 SPRR1A ST3GAL1 ST3GAL5 CADM1 STAT4
CX3CL1 ATP7A LYN SCHIP1 KIF14 JCHAIN RFTN1 CUL4A NDUFV1 TSPAN4 AHCYL1 GIPC1 HSD17B4 HAND2 DDX52 C1QTNF6 FCER1G WWOX PHLDA3 MAP4K4 TPP1 DBF4 CARS1 TBL1XR1 ATP2B4
NFIC SELP ATP5F1B PIK3R1 AKR1C2 YWHAE SPC25 RGS17 FGF13 CREB5 NMU CDK16 PEMT FOXD1 LTBP2 SATB1 ACO2 BASP1 CDCA7 CRISPLD2 ANK3 CSNK2A2 PBX1 ETFB IFITM3
NAB2 SLC25A1 APLP2 HMGCS1 EPB41L2 GPC6 FAM171B NSMAF ZMYM6 PDS5B DMBT1 FGF10 PGM1 FLNB SLIT2 ETV5 CAD PHB1 NEK4 PALM2AKAP2 OLR1 ETS2 ATP2A2 MRAS PSMB10
VCL MRE11 KCNJ8 GSTM4 NIBAN1 MAP3K6 CS RBPMS TGFB3 UGT1A3 MACROD1 RAD54B KIF3A MYBBP1A GALNT10 BMP5 FOXJ1 ESPN ZMYND8 CANX CKM SLC9A1 FAM234B IFI16 SHMT1
COL12A1 PRODH RCBTB1 SLC26A3 SLC25A10 HSPA12A PDE4D PPP3CA CCNA1 RACGAP1 RPSA ACSL3 PTPN13 COL14A1 LRP4 PIK3C2A LRIG1 EFEMP2 KLHL21 GPI IFI44L ARHGAP5 FRMD4B WNT16 SEC62
PSMD12 DCXR SIRPA ANP32A WSB1 FANCD2 KMT2A ZBTB20 NFKBIZ PROS1 ALOX5AP PER1 WT1 NRF1 EPHX2 PCSK5 SLC39A4 ENPP1 OGFR MIR155 PKIG DMD LPAR6 CYP2C19 KLHL23
PRSS35 VASH1 OPN3 SELENOP LPCAT1 CDC42EP3 XRCC4 MSI2 G2E3 PLPP2 SFXN2 AKT3 FGD4 RTKN IFRD2 MYOG RAB3B FAM13A KNG1 CFD FBN1 EIF5 F5 SELL FKBP4
HSPA4 BCL2L2 ATP8B1 TPD52 LAMA3 PDGFRA CYP2D6 KIF11 ERRFI1 AKR1C1 ADAM10 ADAM19 CLMN ENTPD1 STBD1 IL13RA2 RASSF4 TRA2A PCLAF COLEC12 RAI14 PCCA LAMA4 NPPA AIF1
CALD1 RPS6KA1 ASPH PRMT1 CSRP2 ANGPT2 IFIT2 GINS2 NPPB FTL TP53I11 CLIC6 UGT1A8 NAAA PRR16 SPRR2A ZNF608 AQP9 CBR3 CST3 CD86 RGS5 KRT1 EFEMP1 PDE4DIP
ATG5 NCOA7 EPHA1 KISS1 PARD3 BDH2 KRT13 CYP2J2 MMP11 ASNS RAB20 KLF12 HSP90AB1 ELK1 CXCL3 FDPS CTSC CD59 TST TCF19 CTSA USP36 ARHGAP45 PSPC1 EXOSC5
FCGR3A LGI1 SMURF1 LMO2 FIGN SERTAD4 SHROOM3 SLC4A7 MKNK1 ANTXR1 GALM CAMP SMOC2 PTPRE RHOBTB1 PAK3 S1PR3 CCL11 ZFP36 GOT1 F2 CAMK2D IL13RA1 LAMP2 TOB1
TLR3 TYR PGK1 RAN CD83 UPK1B TP53BP1 PRR5L TRPM3 RASL10A SHANK2 AP1S1 SLC6A12 HHIP TMEM158 ANGPTL2 RHOB MYL1 TIPIN VAMP8 IRF3 PAK2 MEX3B PSME4 EEF1G
DCLK1 P2RX7 AHCY LUM PDZK1 PAICS ABI2 ADCY1 PBX3 AIF1L NFKBIB PTGER4 SOX9 HSPA6 FGFR1 ROCK1 UGDH SDF2L1 NOX1 PAWR VEGFC FBXO5 ANLN PGF WDHD1
B4GALT1 REEP6 FOXP3 PPP1R3B ADAMTS5 IFITM2 PRKCI RRBP1 HJURP ADRB2 PGD PTHLH HAMP CD68 PLCG1 NRAS FOXA2 HNF1A COBLL1 LYPD1 CSRNP2 OLFML1 CHFR CHN1 TRRAP
HSPB2 RXRA TNFSF13B DLX2 RAD54L SLC7A8 CCNH SLC67A1 ACOT7 GAS6 DENND1A ANKRD13C-DT MIR10A POLDIP2 TAFA5 BMERB1 CYP26B1 CIDEA MALAT1 PRSS23 BHMT IL33R CYP2C8 EHMT2 DACT1
GLB1 KRT15 PTBP1 PFKFB4 SMO RABGAP1L PTGFR CSE1L MSX2 TLR7 ORC1 PPM1A GATA1 PPP2R2A ACADL NR1D1 TSPAN13 ITM2C ITM2A PTGES3 PLXNC1 PURB CD3E ALPK2 TMTC1
ABHD11 STMN2 PDK4 PLK3 FGFR4 SLC6A6 SLC6A8 IL3 IL7R HTRA1 NFIA GSTM2 SKIL NANOG TSKU NOG GULP1 FLNC HACL1 DAXX PLP2 CCT6A PSIP1 LMO7 SRSF3
NKX3-1 IRF6 PIK3CG CYC1 CCL7 IDH1 MCM3 FZD10 PRKAR1B CD1D ENPP4 ITPRIP SLC66A3 XIST HIPK2 RND1 PLOD1 PADI2 G6PC1 SH3BGRL3 NOL3 PTMA TM6SF1 BICD1 CD47
ATF7IP YPEL2 CDC42 ERN1 VDAC1 NBL1 PLOD3 CREG1 ADCY7 SLC13A2 FRZB ATP5IF1 SCPEP1 SULT1C2 IDO1 TACSTD2 NFATC3 EIF4B COL11A1 NCAM1 KIF1B GMNN NUCLEOLIN AHNAK S1PR1
SLC22A3 MT-CO1 GCNT1 CDC34 GDPD5 MIR22HG HSD17B11 HDAC3 HMOX2 KCNJ16 DNAJB4 TTF2 UCHL5 RARRES1 TRAF4 STRBP CACYBP ERC2 TNFRSF9 WLS MFAP4 CLEC11A FGL2 PPBP FNBP1
COL4A5 CLDN2 RANBP1 LTB HNF1B MYO5A ENO2 FST FABP3 TUBD1 CFAP263 TMEM144 RAB11FIP2 ARPC3 ACACB GPD2 FGF9 RNASE4 RASD1 RASA1 MAPK13 DICER1 ESRRG MTHFD1 GLI2
SOAT1 CXCR6 PNMA8A ECPAS HOTAIR GAS2L3 MEIS1 EEIG1 PLLP SMYD3 KANK1 PPFIBP2 TMEM45A GPT WAS CORO1C EHD2 YES1 ZCCHC7 DEPTOR MYH14 NAIP SPATA20 PFKP KCNMA1
POLE2 PTGER3 HMGA1 MCM10 RCAN1 DSC2 SOX11 ZEB2 ARPC1B KRT10 VASP DHCR24 SLC11A2 CHRNA4 PON1 IL5 SAMD4A GPC4 CHSY1 RFC1 AUTS2 MANEA ATL2 GALNT7 SDC3
RHPN2 MPRIP RRAGD IDS WIPF1 NEBL FMOD STX1A SCUBE2 THNSL1 TMEM64 MIR34B ARFGEF3 ZC3H3 SYTL4 CYP26A1 ADCK2 CFHR1 CAPN5 BTBD3 PCSK6 FSHR CACNA2D1 FZD7 EGLN3
GK UPP1 CRIP2 CMBL SOX18 SRSF5 CLDN5 LEF1 CASP10 ACE ACLY CISH HADHA PDX1 IFI30 MT1H ELL2 PABPC1 CYP2A6 PPAN SFRP4 TCEA3 MR1 TOB2 PALMD
SAMHD1 RNF19B ATP5ME TRIM22 PIN1 PXDN NFE2 RPL37 NUMA1 CNDP2 ATP2A3 RASSF2 SLC44A4 SGO2 SGK3 DSG2 ATP8A1 MED13L SUB1 MARS1 GLI3 FH C1QB YWHAZ FADS2
EHHADH EPAS1 CXADR HIGD1A SLC39A10 ATP5MC1 MYH9 EFCAB7 ARHGAP19 RGMB HBG2 EPB41L1 ELAC2 MIR15B DENND4A THEM4 CBR4 SYNGR3 TANC2 STX16 SDC1 HMG20B HEXD SLC7A14 ATP6V1E2
TLL2 KHNYN RAB27A SEC14L1 THNSL2 SEL1L OGFRL1 HLTF AP1S2 SESN3 STK4 LZTFL1 NEAT1 MN1 DNAJC9 TNFRSF14 SASH1 TOX3 ELOVL6 LAMB1 YWHAQ ZWINT RRAS2 BRAF CACNA1C
CCL1 APLN LSP1 RPS27L MAGEA6 SPTBN1 E2F8 MT1F AMACR LXN MTSS1 PDPK1 CRKL PTPN22 MALT1 GMDS AGPAT2 PTPRR OAS2 VASN NMI PAFAH1B3 PIPOX EHBP1 GPM6B
ASRGL1 UNKL TICAM2 SMG1 TMSB15A MIR27B XPO5 BLOC1S2 CHML MTA3 TDRD3 RBM34 PLCXD1 TNFRSF18 KCNG1 TGDS FOXM1 ALDH6A1 SFPQ NAT1 IL13 GFAP GH1 CEL PXN

Set: Ovarian Neoplasms
Link: http://ctdbase.org/detail.go?type=disease&acc=MESH:D010051
